abnormal tooth eruption
Mus musculus, Mouse Genome Informatics, Mammalian Phenotype annotations of single-gene genotypes

any anomaly in the developmental process in which a tooth moves in an axial and occlusal direction from its developmental position within the alveolar crypt in the jaw to its final functional position in the occlusal plane

Identifier: MP:0000119
Synonyms: tooth eruption abnormalities
Parent terms: is a abnormal tooth development
Child terms with annotated genes: premature tooth eruption (3); delayed tooth eruption (11); impaired tooth eruption (19)

Genes whose perturbation gives this phenotype (6):
- Tnn (tenascin N): Tnn<tm1b(KOMP)Wtsi>/Tnn<tm1b(KOMP)Wtsi> PMID:33552067
- Lrp6 (low density lipoprotein receptor-related protein 6): Lrp6<Cd>/Lrp6<Cd> PMID:5893447
- Clcn7 (chloride channel, voltage-sensitive 7): Clcn7<tm4.1Tjj>/Clcn7<tm4.1Tjj> PMID:20430974
- Src (src proto-oncogene, non-receptor tyrosine kinase): Src<tm1Sor>/Src<tm1Sor> PMID:1997203; Src<inl>/Src<inl> PMID:26464974
- Eda (ectodysplasin-A): Eda<Ta-32H>/Y; Eda<Ta-30H>/Y; Eda<Ta-29H>/Y
- Postn (periostin, osteoblast specific factor): Postn<tm1Kudo>/Postn<tm1Kudo> PMID:16497272

Further genes annotated to more specific terms (29):
- 4930453N24Rik (RIKEN cDNA 4930453N24 gene)
- Ccdc154 (coiled-coil domain containing 154)
- Ccl2 (C-C motif chemokine ligand 2)
- Csf1 (colony stimulating factor 1 (macrophage))
- Csf1r (colony stimulating factor 1 receptor)
- di (duplicate incisors)
- Dip2a (disco interacting protein 2 homolog A)
- Enam (enamelin)
- Fos (Fos proto-oncogene, AP-1 transcription factor subunit)
- Il1r1 (interleukin 1 receptor, type I)
- Itga11 (integrin alpha 11)
- Mitf (melanogenesis associated transcription factor)
- Mmp14 (matrix metallopeptidase 14 (membrane-inserted))
- Nkx2-3 (NK2 homeobox 3)
- Nphp3 (nephronophthisis 3 (adolescent))
- Ostm1 (osteopetrosis associated transmembrane protein 1)
- Otud7a (OTU domain containing 7A)
- Pax9 (paired box 9)
- Pthlh (parathyroid hormone-like peptide)
- Sack1h (scaffolding CK1 anchoring protein H)
- Slc4a2 (solute carrier family 4 (anion exchanger), member 2)
- Snx10 (sorting nexin 10)
- Sp6 (trans-acting transcription factor 6)
- Spi1 (Spi-1 proto-oncogene)
- Tcirg1 (T cell, immune regulator 1, ATPase, H+ transporting, lysosomal V0 protein A3)
- Tnfrsf11a (tumor necrosis factor receptor superfamily, member 11a, NFKB activator)
- Tnfsf11 (tumor necrosis factor (ligand) superfamily, member 11)
- Traf6 (TNF receptor-associated factor 6)
- Trps1 (transcriptional repressor GATA binding 1)
